Organism: Homo sapiens
Source: Enrichr library PheWeb 2019
Set type: genes mapped to variants associated with a trait
Resource: http://pheweb.sph.umich.edu/

Genes (20):
- SAMD12 (sterile alpha motif domain containing 12)
- ACO1 (aconitase 1)
- ZMYM2 (zinc finger MYM-type containing 2)
- SUCLG2 (succinate-CoA ligase GDP-forming subunit beta)
- SLC66A1LP (solute carrier family 66 member 1 like, pseudogene)
- STX8 (syntaxin 8)
- CLEC3A (C-type lectin domain family 3 member A)
- SLC39A11 (solute carrier family 39 member 11)
- THSD7B (thrombospondin type 1 domain containing 7B)
- SAMSN1 (SAM domain, SH3 domain and nuclear localization signals 1)
- WWOX (WW domain containing oxidoreductase)
- SPANXN1 (SPANX family member N1)
- ZNF469 (zinc finger protein 469)
- FER1L6 (fer-1 like family member 6)
- ZFAND3 (zinc finger AN1-type containing 3)
- TMEM266 (transmembrane protein 266)
- ARHGAP8 (Rho GTPase activating protein 8)
- BTBD9 (BTB domain containing 9)
- SGCZ (sarcoglycan zeta)
- PRR5-ARHGAP8 (PRR5-ARHGAP8 readthrough)

Set: Dysplasia of female genital organs
